PITX2
Homo sapiens, miEAA, miRTarBase mature

microRNAs (10):
hsa-miR-377-3p, hsa-miR-494-3p, hsa-miR-4517, hsa-miR-374b-5p, hsa-miR-5583-3p, hsa-miR-5692c, hsa-miR-153-5p, hsa-miR-374a-5p, hsa-miR-369-3p, hsa-miR-5692b
